Organism: Homo sapiens
Source: Enrichr library Elsevier Pathway Collection
Set type: genes taking part in a curated pathway
Resource: http://www.transgene.ru/disease-pathways/

Genes (40):
BCR, DOCK3, SHANK1, ROCK1, GRIP2, SPTBN1, ABL2, DLG4, PAK3, CDC42, GRIP1, KALRN, CASK, PPP1CA, GKAP1, GRB2, BDNF, NTRK2, LIMK1, ARHGEF2, MYL12B, TIAM1, PTPRT, SHARPIN, WASF1,
PPP1R12A, CTTN, FES, SYNGAP1, SHANK2, SPTAN1, CFL1, DCX, ARHGEF7, PPP1R9B, HRAS, RAC1, RHOA, SHANK3, SOS1

Gene list: Dendritic Spine Morphogenesis and Stabilization
